Organism: Rattus norvegicus
Source: Rat Genome Database disease ontology annotations (part 2 of 2)
Evidence codes: EXP inferred from experiment; IAGP association of genotype and phenotype; IDA direct assay; IEP expression pattern; IMP mutant phenotype; ISO sequence orthology; ISS sequence or structural similarity

Genes annotated directly, continued:
- Mafa (MAF bZIP transcription factor A): IEP PMID:16772326; ISO PMID:20424231; ISO PMID:24013263; 1 more
- Man2b1: ISO from ClinVar PMID:28492532
- Map1lc3a: treatment, IEP PMID:21820301
- Map3k8: ISO PMID:28724746
- Mapk1: IDA PMID:21911753; IDA PMID:27259299; ISO PMID:28757391 | treatment, IDA PMID:19164460; ISO PMID:26860984
- Mapk3: IDA PMID:21911753; IDA PMID:27259299; ISO PMID:28757391 | treatment, IDA PMID:19164460; ISO PMID:26860984
- Mapk8: IDA PMID:21911753; ISO PMID:21911753
- Mapk8ip1: ISO from CTD; ISO from ClinVar; ISO from OMIM
- Mapk9: IDA PMID:21911753; ISO PMID:21911753
- Mat1a: ISO from CTD PMID:23665415
- Mefv: ISO from ClinVar PMID:10090880
- Men1 (menin 1): ISO from ClinVar PMID:24915123
- Mfn2: ISO PMID:16123358
- Mif: IEP PMID:16571782
- Mir10b: ISO from CTD PMID:28545106
- Mir122: ISO PMID:27899485
- Mir1249: ISO from CTD PMID:28545106
- Mir125b1: ISO from CTD PMID:24478399
- Mir126a: ISO from CTD PMID:24478399
- Mir127: ISO from CTD PMID:28545106
- Mir1306: ISO from CTD PMID:28545106
- Mir130b: ISO from CTD PMID:24478399
- Mir140: ISO from CTD PMID:24478399
- Mir141 (microRNA 141): ISO from CTD PMID:28545106
- Mir142: ISO from CTD PMID:24478399
- Mir144: ISO from CTD PMID:28545106
- Mir146b: ISO PMID:29374012
- Mir151: ISO from CTD PMID:28545106
- Mir155: ISO PMID:27711113; ISO PMID:30852102
- Mir181c: ISO from CTD PMID:28545106
- Mir192: ISO from CTD PMID:24478399
- Mir195: ISO from CTD PMID:24478399
- Mir200a: ISO from CTD PMID:28545106
- Mir204: ISO from CTD PMID:28545106
- Mir205: ISO from CTD PMID:28545106
- Mir214: ISO from CTD PMID:28545106
- Mir221: ISO from CTD PMID:28545106
- Mir222: IEP PMID:31691506; ISO from CTD PMID:24478399
- Mir223: ISO PMID:31118273 | severity, ISO PMID:31118273
- Mir27a: ISO from CTD PMID:28545106
- Mir29a: ISO PMID:29374012; ISO PMID:33116722
- Mir29b1: ISO PMID:29374012; ISO PMID:33116722
- Mir30a: ISO from CTD PMID:28545106
- Mir339 (microRNA 339): ISO from CTD PMID:28545106
- Mir375: ISO from CTD PMID:28545106
- Mir377: ISO from CTD PMID:28545106
- Mir409: ISO from CTD PMID:28545106
- Mir423: ISO from CTD PMID:24478399
- Mir487b: ISO from CTD PMID:28545106
- Mir532: ISO from CTD PMID:24478399
- Mir628: ISO from CTD PMID:28545106
- Mir92b (microRNA 92b): ISO from CTD PMID:28545106
- Mir98: ISO from CTD PMID:28545106
- Mirlet7d: ISO from CTD PMID:28545106
- Mki67: IEP PMID:20045412
- Mks1: ISO from ClinVar PMID:24608809
- Mlxipl: IEP PMID:30029691
- Mmp1: IEP PMID:19951028; ISO PMID:19506087
- Mmp2: ISO PMID:17320450
- Mmp3: treatment, IEP PMID:23204894
- Mmp9 (matrix metallopeptidase 9): ISO PMID:17320450; ISO PMID:18552985 | treatment, IEP PMID:23204894
- Mpo: ISO from ClinVar PMID:15108282
- Mpst: IEP PMID:20127051
- Mras: ISO from CTD PMID:28869590
- mt-Co1 (cytochrome c oxidase I, mitochondrial): ISO from ClinVar PMID:15647368
- mt-Co2: IEP PMID:14563825
- mt-Cytb: IEP PMID:7588317
- mt-Nd1: IEP PMID:14563825; ISO from ClinVar; ISO PMID:15265369; 1 more
- Mt2: ISO PMID:16518702; ISO PMID:18349110
- Mthfr: susceptibility, ISO PMID:16828193; ISO PMID:21186995
- Mtnr1a (melatonin receptor 1A): IEP PMID:16441550
- Mtnr1b: ISO from ClinVar; ISO from CTD PMID:19060907; ISO PMID:19060908 | susceptibility, ISO from OMIM
- Mtor: IEP PMID:23165862 | susceptibility, ISO PMID:28536139
- Mtr: IEP PMID:21818837
- Nampt (nicotinamide phosphoribosyltransferase): ISO PMID:18410550
- Ncoa6: IEP PMID:16738321
- Ndufs1: ISO from ClinVar PMID:22200994
- Neurod1: ISO PMID:10545951; ISO PMID:11719843; ISO from CTD PMID:16123366; 3 more | onset, ISO PMID:16773428 | susceptibility, ISO from OMIM
- Neurog3: ISO PMID:17146417
- Nf1: ISO from ClinVar PMID:10678181
- Nfatc2 (nuclear factor of activated T-cells 2): ISO from CTD PMID:30718926
- Nfe2l2: treatment, IEP PMID:23954466
- Nfkb1: ISO from CTD PMID:17107852
- Nkx6-1: ISO from CTD PMID:16123366
- Nlrp3: ISO from ClinVar PMID:11687797
- Nod2: ISO from ClinVar PMID:11385576
- Nog: IEP PMID:21193740
- Nos1: IEP PMID:16323284
- Nos2: IEP PMID:18773271; ISO from CTD PMID:16959961; ISO PMID:21963495 | susceptibility, ISO PMID:19395279
- Nos3: IEP PMID:18356581; ISO from CTD PMID:12716763
- Notch2: ISO from CTD PMID:18372903
- Nppa: ISO PMID:19675071
- Nppb: IEP PMID:18192848; ISO PMID:22037102
- Npy: ISO PMID:15926114
- Nr0b2: ISO PMID:18781616
- Nr1d1: treatment, IEP PMID:23637135
- Nr1h2: ISO PMID:20939869
- Nr1h3: ISO PMID:28871240
- Nr3c1: IDA PMID:17292727
- Nucb2: IEP PMID:20032201; ISO PMID:22108805
- Nus1: ISO from CTD PMID:30718926
- Ogg1: ISO PMID:12003641; ISO from CTD PMID:22652274
- Oxct1: IEP PMID:20460097
- P2ry12: ISO PMID:15483100
- Pam: ISO from CTD PMID:24464100
- Pappa: ISO PMID:17728480
- Parl: ISO PMID:20444421 | onset, ISO PMID:19185381
- Parp1 (poly (ADP-ribose) polymerase 1): ISO PMID:15895395
- Pax4: ISO from CTD; ISO from ClinVar PMID:17426099; ISO PMID:17426099 | onset, IMP PMID:12604352 | susceptibility, ISO from OMIM
- Pax6: IEP PMID:16772326; ISO from CTD PMID:16123366
- Pc: ISO from CTD PMID:16123366
- Pck1: IDA PMID:17242918; ISO PMID:18443203; ISO PMID:19070910
- Pcsk1: IDA PMID:17630003; IEP PMID:12475375; ISO PMID:18448419; 1 more
- Pcsk2: ISO from CTD PMID:16123366; ISO PMID:7698505
- Pcsk9: ISO from ClinVar PMID:17316651
- Pdcd1: ISO PMID:23219834
- Pdx1: IEP PMID:16772326; IEP PMID:17764693; ISO from OMIM; 8 more
- Pecam1: ISO PMID:21984919
- Pepd: ISO from CTD PMID:22158537
- Pik3c2a (phosphatidylinositol-4-phosphate 3-kinase, catalytic subunit type 2 alpha): ISO PMID:21127054
- Pik3c2g: susceptibility, ISO PMID:17991425
- Pik3cb: treatment, ISO PMID:11812753
- Pik3cg: ISO from CTD PMID:31626838
- Pik3r1: IEP PMID:18443201 | susceptibility, ISO PMID:14551916
- Pklr: susceptibility, ISO PMID:12196482
- Pla2g7: ISO PMID:22399516
- Plat: IEP PMID:10899350; IEP PMID:14693179; ISO PMID:15901895; 3 more
- Plaur: onset, ISO PMID:22050462
- Plcg2: ISO from ClinVar PMID:25741868
- Plekha1: ISO from CTD PMID:28869590
- Pln: IEP PMID:22621761
- Pms2: ISO from ClinVar PMID:28492532
- Pnpla3 (patatin like domain 3, 1-acylglycerol-3-phosphate O-acyltransferase): ISO PMID:31377187
- Pomc: IEP PMID:33057655; ISO from ClinVar PMID:25741868
- Pon1: ISO PMID:17949258; ISO PMID:18290860; ISO PMID:19328014 | severity, ISO PMID:10677395
- Pon2: ISO PMID:10677395; ISO PMID:18776646
- Ppara: ISO from CTD PMID:17317762
- Ppard: ISO PMID:16804087; ISS from MouseDO
- Pparg: ISO from OMIM; ISO from ClinVar PMID:10381354; ISO from ClinVar PMID:10622252; 3 more | susceptibility, ISO PMID:18598350
- Ppargc1a (PPARG coactivator 1 alpha): IEP PMID:17158179; ISO from CTD PMID:15592662; ISO PMID:18270681; 3 more | susceptibility, ISO PMID:18162502 | treatment, IDA PMID:22824914; ISO PMID:23250358
- Ppp1r3a: ISO from CTD; ISO from OMIM; ISO PMID:10389856; 4 more | onset, ISO PMID:12831406
- Ppp2ca: IEP PMID:22087313
- Prkaa1 (protein kinase AMP-activated catalytic subunit alpha 1): IMP PMID:20054491
- Prkaa2 (protein kinase AMP-activated catalytic subunit alpha 2): susceptibility, ISO PMID:16567511
- Prkcb: ISO from CTD PMID:15531508
- Prkce: IEP PMID:26398746
- Prkcz: IEP PMID:26398746
- Prkn: IEP PMID:28573460
- Prox1: ISO from CTD PMID:20081858
- Psmd6: ISO from CTD PMID:22158537
- Psmg2: ISO from ClinVar PMID:28492532
- Ptgds: IEP PMID:16384826
- Ptgis: ISO PMID:24225501
- Ptgs2: IEP PMID:18706904
- Pth: ISO PMID:22777106
- Ptpn1: ISO from CTD; ISO PMID:11756316; ISO from ClinVar PMID:25741868 | susceptibility, ISO from OMIM
- Ptprd: susceptibility, ISO PMID:27281273
- Rarres2: IEP PMID:30873215
- Rbfox2 (RNA binding fox-1 homolog 2): ISO PMID:27239029
- Rbp4: IEP PMID:19080170; ISO PMID:19506831; ISO PMID:20436266; 1 more | disease progression, ISO PMID:17875187; ISO PMID:18973209; ISO PMID:24647386 | severity, ISO PMID:20058618 | susceptibility, ISO PMID:17174134; ISO PMID:18496666
- Rbpj: ISO from ClinVar PMID:25741868; ISO from ClinVar PMID:29924900
- Reg3b (regenerating family member 3 beta): IEP PMID:24587207
- Retn: ISO from CTD; ISO from ClinVar; ISO PMID:12629116; 4 more | susceptibility, ISO from OMIM
- Rnf6: ISO from CTD PMID:28869590
- Rrad: ISO PMID:10024077; ISO PMID:15161552
- RT1-Ba: susceptibility, ISO PMID:16331578
- Ryr1: ISO from ClinVar PMID:11873057
- S100a6 (S100 calcium binding protein A6): ISO from CTD PMID:16123366
- Scn1b: IEP PMID:22581745
- Scn4a: ISO from ClinVar PMID:1310898
- Sctr: ISO from CTD PMID:30718926
- Sdc2: ISO PMID:14976204
- Sdc4: ISO PMID:14633120
- Sdccag8: ISO from ClinVar PMID:25741868
- Sdf2l1: susceptibility, IAGP PMID:27463508
- Selp: ISO PMID:17598012
- Serpina12: treatment, IDA PMID:16030142
- Serpinc1: ISO PMID:7974333
- Serpine1: IEP PMID:19706694; ISO PMID:8236167 | treatment, IDA PMID:14614217
- Serpinf1: IEP PMID:17653050; ISO PMID:18715664 | severity, IMP PMID:24530621 | treatment, ISO PMID:24530621
- Sfrp4: ISO from CTD PMID:23140642
- Sgcg: susceptibility, ISO PMID:28123479
- Shbg: ISO from CTD PMID:21982312 | susceptibility, ISO PMID:19657112
- Sirt1: ISO from CTD PMID:23834033 | treatment, IMP PMID:19549853; ISO PMID:18046409
- Sirt3: ISO PMID:23397292
- Slc1a2: ISO from CTD PMID:30718926
- Slc22a3: ISO from CTD PMID:28869590
- Slc2a1: ISO PMID:18613291; ISO from CTD PMID:9589670
- Slc2a2: ISO from OMIM; ISO from ClinVar PMID:11810292; ISO from CTD PMID:16123366; 2 more | susceptibility, ISO PMID:17636114
- Slc2a3: ISO PMID:19110659
- Slc2a4: ISO from CTD PMID:11947963; ISO PMID:18653321; ISO PMID:1918382; 1 more
- Slc30a8: ISO from CTD PMID:19479076; ISO from ClinVar PMID:25741868 | susceptibility, ISO from OMIM
- Slc5a2: ISO from ClinVar PMID:14569097
- Slc9a1: IEP PMID:22009485
- Smad4: treatment, IEP PMID:25017203
- Smad5: ISO from CTD PMID:20079400
- Smc1a: IEP PMID:33775663
- Smim43: ISO from CTD PMID:28869590
- Snap25: ISO from CTD PMID:16123366; ISS from MouseDO
- Soat1: ISO PMID:26606676
- Socs3: ISO PMID:15331532; ISO PMID:17513737 | treatment, IEP PMID:29110587
- Sod1: ISO from CTD PMID:15531508; ISO PMID:16005359; ISO PMID:18423055; 1 more
- Sod2: ISO from CTD PMID:15531508; ISO PMID:18423055
- Sod3: ISO PMID:15990193
- Sorbs1: ISO PMID:11532984
- Sphk1: ISO PMID:17265031
- Src: IMP PMID:19230846; ISO PMID:15542065
- Srd5a1: IEP PMID:17884440
- Srebf1: IEP PMID:16772326; IEP PMID:19357831 | susceptibility, ISO PMID:18692268
- Srebf1_v2: IEP PMID:19357831
- Srebf2 (sterol regulatory element binding transcription factor 2): ISO PMID:15644403
- St6gal1: ISO from CTD PMID:21874001
- Star: IEP PMID:18481435
- Stat3: ISO PMID:23043161
- Stk11: ISO from ClinVar PMID:25741868
- Stx1a (syntaxin 1A): ISO PMID:22939844
- Syt11: ISO PMID:22939844
- Syt13: ISO PMID:22939844
- Syt4: ISO PMID:22939844
- Syt7: ISO PMID:22939844
- Tcf7l2: IEP PMID:16772326; IEP PMID:19386626; ISO from CTD PMID:17460697; 2 more | susceptibility, ISO from OMIM; ISO PMID:19482368
- Tgfb1: IEP PMID:24613393; ISO PMID:18646321
- Tgfbr2: IEP PMID:11947899; ISO from ClinVar PMID:21270064
- Thada (THADA, armadillo repeat containing): ISO from CTD PMID:18372903
- Thbd: IEP PMID:17090405; ISO PMID:17195062 | disease progression, ISO PMID:11738074
- Timp1: ISO PMID:16005367; ISO from CTD PMID:16023759
- Timp3: ISO PMID:19633828 | disease progression, IEP PMID:31691506
- Tjp1: ISO PMID:16567508
- Tlr2: IEP PMID:24878329
- Tlr4: IEP PMID:24878329; ISO PMID:16728431; ISO PMID:19010563; 1 more
- Tmem18: ISO from CTD PMID:28869590
- Tnf: IMP PMID:20559450; ISO from CTD PMID:24513509; ISO PMID:28843383
- Tnfrsf11b (TNF receptor superfamily member 11B): severity, ISO PMID:22050177
- Tnfrsf13b: ISO from ClinVar PMID:16007086
- Tnfrsf1a: IEP PMID:20559450; ISO from CTD PMID:11882518
- Tnfrsf1b (TNF receptor superfamily member 1B): ISO from CTD PMID:11882518
- Trpa1: treatment, IDA PMID:31668381
- Trpc1: IEP PMID:20337661
- Trpc6: IEP PMID:20337661
- Ube2e2: ISO from CTD PMID:20818381 | susceptibility, ISO PMID:27281273
- Ucp1: ISO PMID:11317671
- Ucp2 (uncoupling protein 2): IDA PMID:15356383; IEP PMID:18344121; ISO PMID:11440717; 2 more
- Ucp3: IDA PMID:15356383; ISO PMID:11587528; ISO PMID:11723073; 3 more | susceptibility, ISO PMID:11126413
- Ugt1a1: IEP PMID:23545594
- Ugt1a6a: IEP PMID:23545594
- Ugt1a7c: IEP PMID:23545594
- Ung: ISO from ClinVar PMID:17029639
- Usf1: ISO PMID:18445538 | susceptibility, ISO PMID:18593823
- Usp48: ISO from CTD PMID:30718926
- Uts2: ISO PMID:15476950; ISO PMID:18067077; ISO PMID:19323985 | susceptibility, ISO PMID:15476949
- Uts2r: ISO PMID:19323985
- Vcam1: ISO PMID:18619052
- Vdr: ISO from GAD PMID:15118671
- Vegfa: ISO PMID:16139132
- Vps13b (vacuolar protein sorting 13 homolog B): ISO from ClinVar PMID:25741868
- Vps26a: ISO from CTD PMID:21874001 | susceptibility, ISO PMID:27281273
- Vwf: susceptibility, ISO PMID:16443791
- Wfs1: ISO from ClinVar PMID:10521293; ISO PMID:11916957; ISO PMID:12107816; 2 more | susceptibility, ISO PMID:21713316
- Wrn: ISO from ClinVar PMID:16673358; ISO PMID:18295300
- Xrcc1: susceptibility, ISO PMID:30472145
- Zc3hc1: ISO from CTD PMID:28869590
- Zfand3: ISO from CTD PMID:22158537

Genes annotated directly: ISO from ClinVar (14):
- Chmp2b (charged multivesicular body protein 2B)
- Col4a1 (collagen type IV alpha 1 chain)
- Ash1l (ASH1 like histone lysine methyltransferase)
- Ptf1a (pancreas associated transcription factor 1a)
- Prmt7 (protein arginine methyltransferase 7)
- Scaf1 (SR-related CTD-associated factor 1)
- Rfx6 (regulatory factor X, 6)
- Rbpjl (recombination signal binding protein for immunoglobulin kappa J region-like)
- Abcg8 (ATP binding cassette subfamily G member 8)
- Cul4b (cullin 4B)
- Mc4r (melanocortin 4 receptor)
- Sim1 (SIM bHLH transcription factor 1)
- Cubn (cubilin)
- Cav1 (caveolin 1)

Genes annotated directly: ISS from MouseDO (12):
- Ar (androgen receptor)
- Ctf1 (cardiotrophin 1)
- Fem1b (fem-1 homolog B)
- Foxm1 (forkhead box M1)
- Gadd45gip1 (GADD45G interacting protein 1)
- Htr2c (5-hydroxytryptamine receptor 2C)
- Madd (MAP-kinase activating death domain)
- Nfe2l1 (NFE2 like bZIP transcription factor 1)
- Phox2a (paired-like homeobox 2a)
- Ppp1r3c (protein phosphatase 1, regulatory subunit 3C)
- Prkci (protein kinase C, iota)
- Sdhb (succinate dehydrogenase complex iron sulfur subunit B)

Shown not to apply (48):
- Fxn : no association, ISO PMID:10102715
- Foxc2 : no association, ISO PMID:12540636
- Adipor2 : no association, ISO PMID:19631916
- Ucp3 : no association, ISO PMID:11484089
- Serpine1 : no association, ISO PMID:16855181
- Cdk4 : no association, ISO PMID:19695727
- Ppargc1b (PPARG coactivator 1 beta): no association, ISO PMID:16759305
- Ucp2 : no association, ISO PMID:10382588
- Dio2 (iodothyronine deiodinase 2): no association, ISO PMID:17077128
- Fabp2 : no association, ISO PMID:16919542
- Pdx1 : no association, ISO PMID:15170499
- Fto : no association, ISO PMID:29410390
- Esrra (estrogen related receptor, alpha): no association, ISO PMID:16755280
- Neurod1 : no association, ISO PMID:15592940
- Lmna : no association, ISO PMID:17327461
- Irs1 : no association, ISO PMID:15561966
- Usf1 : no association, ISO PMID:16186412
- Tlr4 : no association, ISO PMID:14578307
- Slc2a1 : no association, ISO PMID:7516306; ISO PMID:9789717
- Ppargc1a : no association, ISO PMID:12606537
- Hnf1b : no association, ISO PMID:15883474
- Ptpn1 : no association, ISO PMID:15715684
- Agt : no association, ISO PMID:9258285
- Ide : no association, ISO PMID:16380485
- Bscl2 (BSCL2 lipid droplet biogenesis associated, seipin): no association, IAGP PMID:12584444
- Casq1 : no association, ISO PMID:17681849
- Mthfr : no association, ISO PMID:19996639
- Wfs1 : no association, ISO PMID:18060660
- Ager : no association, ISO PMID:11884895; ISO PMID:15896660; ISO PMID:22154374
- Cpe : no association, ISO PMID:9662053
- Ppp1r3a : no association, ISO PMID:10868947; ISO PMID:9653600
- F7 : no association, ISO PMID:11137328
- Pcsk1 : no association, ISO PMID:8666140
- Pklr : no association, ISO PMID:19111066
- Gck : no association, ISO PMID:8200206; ISO PMID:8314445
- Il1rn : no association, ISO PMID:8786086
- Pparg : no association, ISO PMID:9918859
- Alms1 : no association, ISO PMID:16601972
- Sell (selectin L): no association, ISO PMID:22119815
- Apoa5 : no association, ISO PMID:17087641
- Lta : no association, ISO PMID:16132956
- Foxa2 : no association, ISO PMID:10868949
- Adrb3 : no association, ISO PMID:19659999
- Gstm1 : no association, ISO PMID:16413497
- Pon1 : no association, ISO PMID:9591753
- Adrb2 : no association, ISO PMID:17221209
- Pck1 : no association, ISO PMID:16620271; ISO PMID:16978381
- Retn : no association, ISO PMID:19381781

Further genes annotated to more specific terms (98):
Clu Robo1 Gsr A2m Ireb2 Bdkrb1 Pten Ang RT1-CE13 Hras Mir499a Coro1c Lrrc32 Mir17 RT1-Bb Mesp1 Apoa4 Alb Cd28 Mir21 Mmp14 Mir23a Nrp1 Hes1 Eln
Pf4 Hey2 Il18 Jag1 Cfh Mysm1 Mbl2 Fn1 Bcor Cfb Apoc3 Itgb3 Cd59b Col6a3 Cald1 Col5a2 Thbs1 Kcnj10 Sgf29 Ccn1 Sparc Ngf Tbc1d4 Il1a Angpt1
Dll4 Il6r Timm44 Notch1 Glul Itga4 Mir93 RT1-Db1 Agtr1a Nutf2 Plk4 Ptx3 Cd34 Igfbp1 Pdgfb Stra6 Serpina4 Gp1ba Ass1 Il15 Mir126b Srsf6 Hgf Adcy8 F13a1
Ace2 Ocln Pdgfrb Eng Pgf Elovl4 Calu Kdm1a Mir320a Atg7 Vtn Thbs2 Enpp2 Npr3 Mir210 Cldn1 Ptk2b Gc Aqp4 Rela Gad2 Slit2 Keap1

Disease: type 2 diabetes mellitus
A diabetes mellitus that is characterized by high blood sugar, insulin resistance, and relative lack of insulin.
Identifier: DOID:9352
Synonyms: adult-onset diabetes mellitus; diabetes mellitus, noninsulin-dependent, late-onset; Diabetes Mellitus, Type II; Diabetes mellitus with hyperinsulinemia; insulin-resistant diabetes mellitus; Ketosis-Resistant Diabetes Mellitus
Parent terms: is a diabetes mellitus
Child terms with annotated genes: lipoatrophic diabetes mellitus (3); diabetic angiopathy (206); Type 2 Diabetes Mellitus 5 (1); Type 2 Diabetes Mellitus 1 (3)
